Organism: Homo sapiens
Source: Human Phenotype Ontology gene annotations

Genes with this phenotype in their diseases (24):
- ATP1A3 (ATPase Na+/K+ transporting subunit alpha 3): developmental and epileptic encephalopathy 99 (OMIM:619606, 1/16)
- COQ4 (coenzyme Q4): neonatal encephalomyopathy-cardiomyopathy-respiratory distress syndrome (OMIM:616276, 1/12)
- CUX2 (cut like homeobox 2): developmental and epileptic encephalopathy, 67 (OMIM:618141, 1/9)
- FRRS1L (ferric chelate reductase 1 like): developmental and epileptic encephalopathy, 37 (OMIM:616981, 4/8)
- FZR1 (fizzy and cell division cycle 20 related 1): developmental and epileptic encephalopathy 109 (OMIM:620145, 1/1)
- GABRA1 (gamma-aminobutyric acid type A receptor subunit alpha1): developmental and epileptic encephalopathy, 19 (OMIM:615744, 4/4); Dravet syndrome (ORPHA:33069, frequent)
- GABRG2 (gamma-aminobutyric acid type A receptor subunit gamma2): Dravet syndrome (ORPHA:33069, frequent)
- GNB1 (G protein subunit beta 1): intellectual developmental disorder, autosomal dominant 42 (OMIM:616973, 1/13)
- GRIN2A (glutamate ionotropic receptor NMDA type subunit 2A): Developmental and epileptic encephalopathy with spike-wave activation in sleep (ORPHA:725, frequent)
- KCNH5 (potassium voltage-gated channel subfamily H member 5): developmental and epileptic encephalopathy 112 (OMIM:620537, 1/22)
- KCNQ2 (potassium voltage-gated channel subfamily Q member 2): Epilepsy of infancy with migrating focal seizures (ORPHA:293181, frequent)
- KCNT1 (potassium sodium-activated channel subfamily T member 1): Epilepsy of infancy with migrating focal seizures (ORPHA:293181, frequent)
- PCDH19 (protocadherin 19): developmental and epileptic encephalopathy, 9 (OMIM:300088, 2/3); Dravet syndrome (ORPHA:33069, frequent)
- PIGA (phosphatidylinositol glycan anchor biosynthesis class A): Epilepsy of infancy with migrating focal seizures (ORPHA:293181, frequent)
- PLCB1 (phospholipase C beta 1): Epilepsy of infancy with migrating focal seizures (ORPHA:293181, frequent)
- SCN1A (sodium voltage-gated channel alpha subunit 1): generalized epilepsy with febrile seizures plus, type 2 (OMIM:604403); developmental and epileptic encephalopathy, 6A (OMIM:607208); developmental and epileptic encephalopathy 6B (OMIM:619317, 2/9); 2 more
- SCN1B (sodium voltage-gated channel beta subunit 1): developmental and epileptic encephalopathy, 52 (OMIM:617350); Dravet syndrome (ORPHA:33069, frequent)
- SCN2A (sodium voltage-gated channel alpha subunit 2): Epilepsy of infancy with migrating focal seizures (ORPHA:293181, frequent); Dravet syndrome (ORPHA:33069, frequent)
- SCN8A (sodium voltage-gated channel alpha subunit 8): developmental and epileptic encephalopathy, 13 (OMIM:614558, 1/7)
- SCN9A (sodium voltage-gated channel alpha subunit 9): Dravet syndrome (ORPHA:33069, frequent)
- SLC12A5 (solute carrier family 12 member 5): developmental and epileptic encephalopathy, 34 (OMIM:616645); Epilepsy of infancy with migrating focal seizures (ORPHA:293181, frequent)
- SLC25A22 (solute carrier family 25 member 22): Epilepsy of infancy with migrating focal seizures (ORPHA:293181, frequent)
- SMARCAL1 (SNF2 related chromatin remodeling annealing helicase 1): Schimke immuno-osseous dysplasia (ORPHA:1830, occasional)
- TBC1D24 (TBC1 domain family member 24): Epilepsy of infancy with migrating focal seizures (ORPHA:293181, frequent)

Further genes annotated to more specific terms (1):
- CACNA2D1 (calcium voltage-gated channel auxiliary subunit alpha2delta 1)

Phenotype: Focal hemiclonic seizure
A type of focal clonic seizure characterized by sustained rhythmic jerking rapidly involves one side of the body at seizure onset.
Identifier: HP:0006813
Synonyms: Hemiclonic seizure; Hemiclonic seizures; Unilateral clonic seizure; Unilateral clonic seizures
Parent terms: is a Focal clonic seizure
Child terms with annotated genes: Focal impaired awareness hemiclonic seizure (1)
